WP200 Complement Activation Classical Pathway
Mus musculus, miEAA, miRWalk Pathways mature

microRNAs (1):
- mmu-miR-17-5p
